Organism: Escherichia coli K-12
Source: Gene Ontology annotations
Aspect: molecular function
Evidence codes: EXP inferred from experiment; IBA biological aspect of ancestor; IDA direct assay; IEA electronic annotation

Genes annotated directly (2):
- ydcK (putative acyltransferase YdcK): enables, IBA
- glmU (fused N-acetylglucosamine-1-phosphate uridyltransferase and glucosamine-1-phosphate acetyltransferase): enables, EXP PMID:10428949; EXP PMID:8083170; IDA PMID:8555230; IEA; 1 more

GO term: UDP-N-acetylglucosamine diphosphorylase activity
Catalysis of the reaction: N-acetyl-alpha-D-glucosamine 1-phosphate + UTP = diphosphate + UDP-N-acetyl-alpha-D-glucosamine.
Identifier: GO:0003977
Synonyms: UDP-N-acetylglucosamine pyrophosphorylase activity
Parent terms: is a uridylyltransferase activity
